Organism: Homo sapiens
Source: Enrichr library Virus-Host PPI P-HIPSTer 2020
Set type: human proteins that interact, or are predicted to interact, with a virus or viral protein
Resource: http://phipster.org/

Genes (30):
- CTNNB1 (catenin beta 1)
- BAG3 (BAG cochaperone 3)
- MSN (moesin)
- UBC (ubiquitin C)
- PSMD1 (proteasome 26S subunit, non-ATPase 1)
- RAD23B (RAD23 nucleotide excision repair protein B)
- HSPA5 (heat shock protein family A (Hsp70) member 5)
- STAT3 (signal transducer and activator of transcription 3)
- ESR1 (estrogen receptor 1)
- APP (amyloid beta precursor protein)
- YWHAE (tyrosine 3-monooxygenase/tryptophan 5-monooxygenase activation protein epsilon)
- HSPA4 (heat shock protein family A (Hsp70) member 4)
- HSPA8 (heat shock protein family A (Hsp70) member 8)
- PIK3R1 (phosphoinositide-3-kinase regulatory subunit 1)
- CALM1 (calmodulin 1)
- CUL3 (cullin 3)
- CUL1 (cullin 1)
- YWHAZ (tyrosine 3-monooxygenase/tryptophan 5-monooxygenase activation protein zeta)
- YWHAQ (tyrosine 3-monooxygenase/tryptophan 5-monooxygenase activation protein theta)
- SPTA1 (spectrin alpha, erythrocytic 1)
- YWHAB (tyrosine 3-monooxygenase/tryptophan 5-monooxygenase activation protein beta)
- VARS1 (valyl-tRNA synthetase 1)
- SFN (stratifin)
- EZR (ezrin)
- YWHAG (tyrosine 3-monooxygenase/tryptophan 5-monooxygenase activation protein gamma)
- STAT1 (signal transducer and activator of transcription 1)
- BRCA1 (BRCA1 DNA repair associated)
- EP300 (EP300 lysine acetyltransferase)
- PXN (paxillin)
- YWHAH (tyrosine 3-monooxygenase/tryptophan 5-monooxygenase activation protein eta)

Gene set: Dengue virus 2 capsid protein C (gene: flavivirus polyprotein)
